Gene list: PMC6616130-Table 5.xlsx-Up Hypermethilated-Only Blood
Species: Homo sapiens
Database: Enrichr library Rummagene signatures
Study: PMC6616130
Set type: gene sets mined from supplementary tables of open-access papers
Resource: https://rummagene.com/

Labelled up (1137):
ISL2, EMB, CPNE5, UQCR11, GABBR1, NIM1K, CEP164, SERPINF2, CERT1, STX12, ACOT7, MEIS3P1, PLPP4, TAGLN2, TMEM167B, UTP14C, CELF4, OPN3, RAB37, KLHL6, MTSS1, PFN1, LRFN3, OPTN, BLZF1,
CINP, OR1J2, MCF2L, NEIL3, MED12L, AMZ1, VSIR, TACR1, PTOV1, SMC5, ALG10B, AP3S2, TACC2, CSF3, MYO6, KCNC3, KRTAP5-10, ACOX3, MIMS2, KLHDC4, TMIGD3, STX11, PEX5, RASA3, FAHD2B,
EDEM1, PLIN1, APOBEC3F, TPM1, TWIST1, NPHS2, NET1, SLC25A17, PIP5K1C, PLEC, MIDEAS, CACNA2D4, EYA2, ANGPTL6, NOD2, DYM, SKAP1, MYO9B, MIER1, NUBP1, NAA16, KRTAP10-8, SLX4, SLC35B4, AP1S3,
PTGIR, FBXW7, CCNYL1, CASZ1, VAV2, ARL6IP4, TWSG1, CCNYL2, DPH7, OVOL1, OPA1, COL22A1, JMJD6, F3, SMURF1, MERTK, PDE4DIP, ALG10, GKAP1, IRF2BP2, DDA1, DYNC1H1, RFFL, GNAI2, VGLL4,
RANBP3, PROSER2, MSTO1, TAF4, TBC1D8, HDLBP, IL17RC, MYT1, CCT7, SLC43A2, PRKN, ZNF48, HP, ZBTB38, ADGRB3, ERCC2, CYP27A1, CCNC, EIF4A3, OAF, DNAJC28, CCN4, MYDGF, SCN3B, LRRC41,
DRD3, CORO7, CTNNA2, NUMB, ADAMTS14, ABCB9, ZNF384, GFPT2, GPN3, APC2, GABRA5, ALDH1A3, JARID2, NLRC5, MPRIP, CCDC85C, NXPE3, KRTAP10-2, BICDL1, HSF4, FAM184B, VPS26B, NPAS1, BCL9, MTCL3,
HTT, ASIC2, ADGRD1, TOR4A, AFF3, BAIAP2, LUC7L3, CDYL, FBXO7, GTPBP4, SELENOK, CCDC57, IL7, FGF10, MTMR9, KCNQ1, PGGHG, APOBEC3D, SV2C, TBC1D20, GCNT1, PDILT, POLR1D, F2RL1, GMEB2,
CNR1, RAB30, SND1, ARPC5, PITHD1, PTH1R, COL19A1, FREM3, KDM3A, SPATA18, EARS2, CCNJ, ARHGEF3, RPTOR, COL5A3, POMT1, CFAP20DC, UBTF, RMDN3, NBEA, TOX, ARFGAP1, UCHL1, VEGFB, SSPN,
IARS1, H1-10, CDA, FAM86B1, EIPR1, BICC1, MCTP1, APOBEC3H, SAMD3, STC2, KRTAP10-3, SAMD10, TCF4, PDCD2L, UPK2, SRCIN1, ZBTB12, LHFPL2, SPRED2, RASD2, POGLUT1, NDUFC1, ENPP1, PRDM16, TJP2,
PACRG, ARHGAP40, PFKP, PTS, PAPPA2, CDKN1A, RFXAP, SCCPDH, RCOR1, VCP, ADAR, L3MBTL2, CCNYL3, MBD3, ARHGAP11A, POLR2H, PPWD1, STAG3, TMEM65, DCAF12, STK39, LPCAT4, PARD3B, RSPO2, GOLIM4,
CDR2, ADARB1, BCAM, CACHD1, DDX6, RGS12, HAPSTR1, AMOTL1, CMPK2, PPP4R3A, DDN, PLCB4, NUP42, RERG, MPPED1, TAFA2, EXO5, WFDC10A, MRPL49, IKZF3, METAP2, AGRN, KIAA0513, H2AC8, KALRN,
WSCD2, DAB2IP, CYP39A1, NPHP1, RCOR2, MDH1, DSP, CLCA2, DRC10, PHF21B, ZEB2, SRSF3, TSHZ3, TXNL4B, MAST4, NRXN3, WDR53, P2RX5, SHQ1, HNRNPU, FARP2, LTBP1, BAIAP2L1, RNPEP, GMPR2,
IL1A, KRTAP10-11, ESR1, SPATS2L, NANOS3, PAPSS2, SELENOW, MRPS35, SORBS1, TBCD, PRKG1, ZC3HAV1, FAM171A2, SLC25A29, SNRPF, XKR5, PHACTR1, GRAMD2B, GRAMD2A, TRH, GUCA1B, CEBPD, TUBB3, UGP2, HECTD4,
CSRNP1, MAD2L1BP, SOX7, MAFA, SUSD1, TGOLN2, FAR2, STAT5B, LTBP4, MAP1B, NDFIP1, CDS1, ABCC4, RNF17, CHST13, PLCB1, PABPC4L, FAM171B, RABGAP1L, SPON1, CCND3, SRP68, DAGLB, MIGA2, ZNF623,
ABLIM1, CNTN4, SACS, RASSF7, LCMT2, PACC1, DPYSL5, EGLN1, PRSS16, INPP4B, DDX10, PPP2R5C, MAST1, FAHD2A, CD3E, OCA2, OR2C1, DCLK3, ZFR, NPSR1, ZNF7, TRIM37, SRPRB, NKAPD1, SLC12A7,
KLK1, GTF2E2, UNC5CL, TNXB, PTK2, PCDHGA1, MBOAT2, FAM25C, ZHX2, CSF3R, GAL3ST4, GARRE1, NDRG2, E2F6, KAT5, ICAM4, UROC1, ATP6V0A1, APLNR, ACSS3, HACD3, VPS28, NIBAN2, ANKRD33, ING2,
CUL7, TAF4B, ADAMTS19, LSAMP, RNF220, PSMC3IP, ZHX3, TBC1D5, IP6K2, LYSMD2, BARD1, FITM1, HPX, KCNQ2, SERPINA3, FZD8, PLEKHA6, GSE1, GNAS, PHAF1, PEX10, KLHDC7A, TLCD4, FZD7, KCNN2,
RLN2, CCDC28A, VEPH1, TMEM177, IFITM2, DEPTOR, GABRB3, NXF1, APPL1, SLC38A2, VPS26C, TMC2, NDRG1, TIMM8B, GEM, SORCS2, FZD5, IKZF1, MARK3, SHANK1, CLIP4, PRIM2, CPEB3, RPA3, HACE1,
KLHDC9, NKX2-5, HIVEP2, PDE1C, SLC6A12, PTPRN2, TRAK1, SSBP3, GRK6, SPOCK3, JUN, GRK3, MCTP2, UBE2D2, ACSF3, SHISA7, TMEM238, SLC27A6, TMEM204, IFITM3, USH1C, ARHGAP42, KCTD17, CFAP20, PUM2,
TNXA, CDV3, MEGF8, RELCH, COL11A1, VWCE, IER5L, EPB41L4A, CHAT, CD247, RAB33B, MYO15A, WNT6, DUSP1, ATXN1, RNF6, TXNDC15, ANKLE2, SKIC2, TMEM240, VWA3A, TBC1D16, STAT3, FOXO1, LRRC8E,
RLN1, ALPG, TOMM20L, EPHB3, BNIP1, YPEL3, STX3, NREP, AGPAT4, FXYD6, PTCHD4, ARNT, TMEM63C, HHATL, IQGAP2, ACTR3B, BBS1, ANKRD42, STK3, TMOD3, SUPT4H1, EXOG, PCBP3, COX5B, HDHD3,
DEDD2, RNASET2, PCDHGA8, SLC60A2, NR2C2AP, MAML3, BSDC1, GRM5, RNF25, TUSC2, POLR1B, HPR, PLBD1, ERCC4, ADGRA1, CACNA2D1, EGR2, ATP6V1B2, DNAH2, SYNDIG1, ASAP1, HSPB6, LMBRD1, APBB2, RNF139,
CDH16, PLCH2, SKOR1, ALPP, CACNA1A, ONECUT3, SATB2, TMEM123, SHISA6, BTBD3, KIRREL3, GRIP1, NALCN, ANXA6, CLDN10, DALRD3, ARL4A, RRP1, FEV, EHBP1L1, DGCR6, PTPN3, IFT20, SYT2, ENOX1,
NEK10, BDNF, DGCR6L, DKK3, IWS1, NNT, OSM, SVOPL, NBR1, SSC5D, ZNF207, KRTAP10-12, AGBL4, TSHZ2, CSGALNACT1, KATNAL1, CTNND2, PLCXD3, PAX5, NARS2, COL4A1, MICAL2, DGKQ, POLR1A, UNC79,
USP46, KRTAP10-9, MC5R, SEC14L5, SPRR3, ARHGEF10, SLC29A1, LCT, GAD2, TF, ATL3, PRRT3, CDH13, KCNJ8, HEPACAM, TMEM79, CYP26C1, ESPN, MAP3K4, GPSM3, TAMM41, RAB11FIP1, SLC22A23, HSD17B14, ALKBH7,
TRERF1, HAGH, SNX31, MKRN1, DLX5, MEIS3, TACR3, NUTM2B, SUMO3, PMEPA1, ITPRIPL2, P3H4, VGLL3, FAM107B, KDM4A, INPP5A, THAP12, SIGIRR, TBC1D10A, APBB1IP, AP4E1, MAJIN, ATP13A5, ANO1, NFIA,
RPS6KA2, TCEA1, PDE1B, GNAQ, CYRIA, ABCA5, ABLIM2, TRPM3, STKLD1, MRPL23, CARD14, VCPIP1, AFF1, STK38L, HOOK2, KCNQ3, NUTM2E, MUC5B, LEAP2, SNX17, HOOK3, CILP2, DST, SGK1, HDGFL3,
JPH3, AOPEP, EYA4, HSPA12A, OLFM1, TBL2, SYNGAP1, MYH9, DLGAP4, PAX2, FAM86B2, DAW1, CHFR, PDE9A, BCAP29, CNIH3, DNER, ANKRD16, ZWILCH, WFDC10B, ZNF121, KLC4, CHORDC1, ASTN2, MRPS6,
ACBD4, RFX1, HCRTR2, GNE, ZBTB9, TEAD4, ECE1, ARMC6, FXYD6P3, GLIS3, RBFOX1, CHST6, SYT3, GART, KCNAB1, TM2D2, TENM4, MLIP, SUPT7L, NDUFAB1, PES1, FNDC4, RPH3A, IL6ST, CCNJL,
TSLIG3A, PAX7, MCC, CCN1, ALPI, MAPKAPK5, RBM5, SYNE2, NUTM2F, OTUD3, GALNT6, GSAP, KLK11, ITGA6, ZNF423, TEKT3, SZRD1, FRAS1, SLC4A8, DNMT3A, SCN5A, HELLS, PLBD2, APOBEC3B, ARFIP1,
DLEU7, GCHFR, PTAFR, SLX9, RNF130, SYNGR3, TECPR1, CEP57, JMY, HMG20B, KRTAP10-4, KRT85, ZNF521, GPX4, TIFA, NPLOC4, NEO1, UBE2N, ZNF777, EFR3A, KCTD1, RAP2A, APOBEC3G, GRM8, MOB3A,
PCDHGA4, SPATA24, GNAT3, KIAA1217, NR5A2, BCAR3, CCDC33, SMARCE1, DLGAP2, OR1J4, ZNF688, INTS10, RARB, ASIC1, NAPA, NUTM2G, PEDS1-UBE2V1, USF3, JAK2, SARDH, WNT7B, USP21, DGKH, PRKCA, WDR4,
KRTAP5-7, CCNY, BECN1, ARID4B, SNX18, TIAM2, POM121L12, FILIP1L, OSBPL8, OSR1, MEIS3P2, BCL2L10, SCNN1A, CGAS, SPOCK2, MEIS2, KCNIP2, MYLK3, ARHGAP9, PTPRT, PRPF40B, VGF, MGAT4C, HMGCLL1, OLFML2B,
ARMH3, CASTOR1, TAF2, DUSP4, TLR9, RELL1, NDUFA10, LATS2, AHCYL2, ILF3, SHANK2, GSG1L, WNT10A, NWD2, CPSF2, HDAC7, SPNS1, PANX1, ACTR3, ZBTB21, EHD4, UBE2NL, KRTAP10-6, XYLT2, MCM3AP,
KRTAP10-10, KHDRBS1, KCNK12, TOP3B, CIZ1, SGIP1, SCN4B, CCND1, VIM, NSD3, CFAP52, BANP, CDK6, TRIM17, ARF5, CMTM7, FANK1, UBXN11, MOSMO, TRPS1, ADGRV1, ELAC2, STRADB, DYNC1I1, PAG1,
KRTAP10-1, SRRM1, ESRRG, GRPEL2, ITIH5, HMG20A, PARP1, CDC20B, COL5A1, PPFIBP1, HPCA, PARD3, CTTNBP2, CLEC16A, MEIG1, CFL2, RAB23, LZTS2, OR2L13, COX7A2L, KRTAP10-5, UTRN, GPX7, USO1, SARNP,
CPA5, FAM25A, LRMDA, TMTC4, MTFR1, SEC31B, KRAS, IRF9, PCDHA10, LACTB, SLCO4A1, H2AC4, GRIA1, EEF2KMT, MED8, XRCC5, SYT12, DNAJB14, FABP5, PGP, ZNF579, SGTA, ELAVL2, CLMN, TBX15,
SSR3, ELP4, CNNM2, CELA3B, GPATCH2, KIFC1, RAD51, EVA1B, RFESD, LRRC56, ZMYND11, ARSB, PRLHR, HLTF, THADA, AP2S1, PPIL6, PEBP4, SLC7A6, MALL, RPN2, MCUR1, PLSCR4, PIK3AP1, GOT2,
TRAP1, CDK19, CEP83, BRWD1, PSMD8, PCLO, PPP4R3B, LRCH3, LNPK, SNCAIP, HES6, ST8SIA5, EZH1, P2RX2, GNA12, DIS3L, L3HYPDH, KANSL3, FGF14, ARHGEF7, CNP, STK16, TRABD, AKAP12, GLRX,
NUTM2A, EXOSC6, ABR, TMC8, CBLB, RFTN2, TTLL10, MAP4K4, AGTRAP, CLCN2, CHST5, DARS1, DHRS1, WASF2, CRMP1, MKRN4P, MEF2C, CABYR, TEKT2, CCDC40, BTBD6, RADIL, FASTKD4, FMNL1, LRP6,
RPS21, PLXND1, ARHGEF25, GNAL, DBT, SEC23A, HSPA2, BASP1, TENT4A, KRTAP5-2, IRAK2, UTP14A, KCNB2, YPEL2, CFAP119, PPL, FABP5P3, TOP3A, MESP1, TUBB, CERK, MKRN2, PROM1, HBS1L, SUN2,
CADPS2, TTC3, RNF182, SYTL3, IL4R, R3HDM2, RBM25, ADIPOR2, DNAI3, PINLYP, CKLF, KIDINS220, HTR1B, AKNAD1, LPGAT1, PSMB8, ROBO1, MICOS10, PIAS4, IL18BP, NT5C2, ADARB2, CCS, ETV6, MAP4K1,
IL19, WDTC1, ANP32E, TMEM132C, BAZ2B, PAPSS1, FOXL1, GAP43, NCOA2, SBNO2, CNRIP1, WDHD1, PIK3R2, RARA, NUDT3, NUTM2D, KCTD7, SBSPON, MYOCD, SRP14, DPP6, RUNX1, VWA5B2, RTBDN, CELA3A,
LRRC10B, NPR3, SRMS, PTPRE, ADAP1, ADAMTS20, EZR, PLCL1, TSPEAR, FGGY, DNASE2, FAM25G, CMTM6, DNAJC19, THEMIS2, LGR6, ESD, UFC1, OXSM, LYPLA2, IGF2R, BLOC1S4, FBP2, CAGE1, ZNF281,
AIDA, RNF2, PRDM11, NGFR, ST6GALNAC2, TRPM4, PEDS1, GABARAPL2, SETD5, CCER2, MRPL20, TBR1, CPLX2, KNDC1, GALNT14, TP63, BMAL1, KLF13, E2F5, LIN54, CENPL, SMARCAD1, TPP2, MIPOL1, BTBD2,
MSC, NDNF, ANGPTL2, ATRNL1, CDHR1, LRRC45, ADCK2, ARMC10, DUSP15, GPT, RUFY1, SIPA1
